glutaric aciduria type I pathway
Rattus norvegicus, Rat Genome Database Pathway Ontology annotations

An autosomal recessive condition resulting from alterations in several metabolic pathways due to defects in the GCDH gene.

Identifier: PW:0002306
Synonyms: glutaric acidemia I pathway; glutaric aciduria I pathway; glutaric aciduria type I disease pathway; glutaryl-CoA dehydrogenase deficiency pathway
Parent terms: is a brain disease pathway; is a inborn error of amino acid metabolism pathway
Evidence codes: ISO sequence orthology

Genes annotated directly: ISO from SMPDB (24):
- Aadat (aminoadipate aminotransferase)
- Aass (aminoadipate-semialdehyde synthase)
- Acaa2 (acetyl-CoA acyltransferase 2)
- Acadl (acyl-CoA dehydrogenase, long chain)
- Acadm (acyl-CoA dehydrogenase medium chain)
- Acads (acyl-CoA dehydrogenase short chain)
- Acadsb (acyl-CoA dehydrogenase, short/branched chain)
- Acadvl (acyl-CoA dehydrogenase, very long chain)
- Acat1 (acetyl-CoA acetyltransferase 1)
- Acsl1 (acyl-CoA synthetase long-chain family member 1)
- Aldh7a1 (aldehyde dehydrogenase 7 family, member A1)
- Cpt1a (carnitine palmitoyltransferase 1A)
- Cpt2 (carnitine palmitoyltransferase 2)
- Dhtkd1 (dehydrogenase E1 and transketolase domain containing 1)
- Dld (dihydrolipoamide dehydrogenase)
- Dlst (dihydrolipoamide S-succinyltransferase)
- Echs1 (enoyl-CoA hydratase, short chain 1)
- Gcdh (glutaryl-CoA dehydrogenase)
- Hadh (hydroxyacyl-CoA dehydrogenase)
- Hadha (hydroxyacyl-CoA dehydrogenase trifunctional multienzyme complex subunit alpha)
- Hadhb (hydroxyacyl-CoA dehydrogenase trifunctional multienzyme complex subunit beta)
- Pipox (pipecolic acid and sarcosine oxidase)
- Slc25a2 (solute carrier family 25 member 2)
- Slc7a2 (solute carrier family 7 member 2)
